Congenital hypoparathyroidism
Homo sapiens, Human Phenotype Ontology gene annotations

Deficiency of parathyroid hormone with congenital onset.

Identifier: HP:0008198
Synonyms: Neonatal hypoparathyroidism
Parent terms: is a Hypoparathyroidism

Genes with this phenotype in their diseases (3):
- GCM2 (GCM transcription factor 2): Familial isolated hypoparathyroidism due to agenesis of parathyroid gland (ORPHA:2239, obligate)
- TBCE (tubulin folding cofactor E): Sanjad-Sakati syndrome (ORPHA:2323, very frequent); autosomal recessive Kenny-Caffey syndrome (OMIM:244460); Autosomal recessive Kenny-Caffey syndrome (ORPHA:93324, very frequent); 1 more
- FAM111A (FAM111 trypsin like peptidase A): Autosomal dominant Kenny-Caffey syndrome (ORPHA:93325, frequent)
